Organism: Saccharomyces cerevisiae S288C
Source: Gene Ontology annotations
Aspect: molecular function
Evidence codes: IDA direct assay; IEA electronic annotation; RCA reviewed computational analysis

Genes annotated directly (1):
- ARO1 (pentafunctional protein ARO1p): enables, IDA PMID:6355828; IEA; RCA (part of chorismate metabolic process; occurs in cytosol; has input ATP(4-); has input shikimate; has output 3-phosphonatoshikimate(3-)); RCA (part of chorismate biosynthetic process; occurs in cytosol; has input ATP(4-); has input shikimate; has output 3-phosphonatoshikimate(3-)); 1 more

GO term: shikimate kinase activity
Catalysis of the reaction: ATP + shikimate = 3-phosphoshikimate + ADP + 2 H+.
Identifier: GO:0004765
Parent terms: is a kinase activity; is a phosphotransferase activity, alcohol group as acceptor
